Organism: Arabidopsis thaliana
Source: Gene Ontology annotations
Aspect: biological process
Evidence codes: IBA biological aspect of ancestor; IDA direct assay; IEA electronic annotation; IEP expression pattern; IGI genetic interaction; IMP mutant phenotype; IPI physical interaction; ISS sequence or structural similarity; TAS traceable author statement

Genes annotated directly (38):
- MRL1 (Pentatricopeptide repeat (PPR) superfamily protein): involved in, IPI with rbcL PMID:20097872
- Tudor2 (TUDOR-SN protein 2): involved in, IMP PMID:25736060; IEA
- PFD6 (prefoldin 6): acts upstream of positive effect, IMP PMID:32396196
- HEN4 (RNA-binding KH domain-containing protein): acts upstream of or within, TAS PMID:12530963
- PFD1 (PREFOLDIN 1): acts upstream of positive effect, ISS
- EMB1691 (Methyltransferase MT-A70 family protein): acts upstream of or within, IMP PMID:28503769
- HEN2 (RNA helicase, ATP-dependent, SK12/DOB1 protein): involved in, IMP PMID:25144737
- AT5G01160 (RING/U-box superfamily protein): acts upstream of or within, IMP PMID:28503769
- PRORP3 (proteinaceous RNase P 3): acts upstream of or within, IMP PMID:22549728 | involved in, IMP PMID:22549728; IEA
- CDKC2 (cyclin dependent kinase group C2): acts upstream of or within, IEP PMID:18208522; IMP PMID:18208522
- PCFS4 (PCF11P-similar protein 4): involved in, IMP PMID:21364912
- CLPS3 (CLP-similar protein 3): acts upstream of or within, IMP PMID:18971429
- EMB25 (DEAD/DEAH box helicase): involved in, IMP PMID:26147377
- SUA (suppressor of abi3-5): involved in, IMP PMID:20525852
- AT1G60200 (splicing factor PWI domain-containing protein / RNA recognition motif (RRM)-containing protein): involved in, IMP PMID:26404089; IDA PMID:28971960
- AT3G58560 (DNAse I-like superfamily protein): acts upstream of or within, IGI with GBSS1 PMID:25630334
- PRORP2 (proteinaceous RNase P 2): acts upstream of or within, IMP PMID:22549728 | involved in, IEA
- CP29 (chloroplast RNA-binding protein 29): involved in, IPI with rbcL PMID:39879235
- HCF107 (high chlorophyll fluorescent 107): acts upstream of or within, IMP PMID:25081859 | involved in, IEA; IBA
- PAB3 (poly(A) binding protein 3): acts upstream of or within, IGI with SGD:S000000967 PMID:11516954
- LSM1B (Small nuclear ribonucleoprotein family protein): acts upstream of or within, IGI with LSM1A PMID:26764377 | involved in, IEA
- FIP37 (FKBP12 interacting protein 37): acts upstream of or within, IMP PMID:28503769 | involved in, IBA
- HCF152 (Tetratricopeptide repeat (TPR)-like superfamily protein): acts upstream of or within, IMP PMID:12782738 | involved in, IBA
- EMB2016 (embryo defective 2016): acts upstream of or within, IMP PMID:28503769
- FC2: acts upstream of or within, IDA PMID:10593939
- emb1507 (U5 small nuclear ribonucleoprotein helicase): acts upstream of or within, IMP PMID:27100965 | involved in, IEA
- PFD3 (prefoldin 3): acts upstream of positive effect, ISS
- AT2G45620 (Nucleotidyltransferase family protein): acts upstream of or within, IMP PMID:31076735
- AT2G02570 (nucleic acid binding/RNA binding protein): acts upstream of or within, IMP PMID:32314836
- AIP3 (ABI3-interacting protein 3): acts upstream of positive effect, IMP PMID:32396196
- Tudor1 (TUDOR-SN protein 1): involved in, IMP PMID:25736060; IEA
- PRP39 (Tetratricopeptide repeat (TPR)-like superfamily protein): involved in, IDA PMID:28971960
- LSM1A (Small nuclear ribonucleoprotein family protein): acts upstream of or within, IGI with LSM1B PMID:26764377 | involved in, IEA
- PFD5 (prefoldin 5): acts upstream of positive effect, ISS
- AT2G47330 (P-loop containing nucleoside triphosphate hydrolases superfamily protein): involved in, IPI with ILR3 PMID:40295523; IBA
- PDF2: acts upstream of positive effect, IMP PMID:32396196
- RPF3 (Tetratricopeptide repeat (TPR)-like superfamily protein): acts upstream of or within, IMP PMID:21875896
- HUA2 (Tudor/PWWP/MBT domain-containing protein): involved in, IMP PMID:12530963

Genes annotated directly: involved in, IEA (40):
AT5G46920, AT1G80000, AT1G14640, AT4G17410, THO7, nMAT1, AT5G12280, AT4G16200, ATU2AF65A, OTP51, MOS4, AT2G16940, AT3G27600, AT1G15280, AT2G43960, DBR1, LSM2, AT5G55100, IRE1-1, AT4G22350, THO2, matK, FIP1[V], AT3G11870, TGH,
AT5G47430, IRE1A, AT1G60900, AT1G73820, AT3G66652, MATR, AT5G06520, AT1G74350, AT1G18050, AT4G22285, AT3G49130, AT5G09880, AT4G22410, AT2G29210, AT2G42270

Genes annotated directly: involved in, IBA (37):
AT1G07740, AT1G11710, AT1G11900, AT1G26500, AT1G55630, AT1G79540, AT1G80550, AT2G15980, AT2G17525, AT2G35130, AT3G18020, AT3G60050, AT3G61520, AT3G62470, AT3G62540, AT4G01400, AT4G11690, AT4G19890, AT4G25550, AT4G28010, AT5G02830, AT5G03560, AT5G14080, AT5G14820, AT5G15280,
AT5G28370, AT5G28460, AT5G36300, AT5G42310, CFIM-25, EMB1006, EMB2453, emb2746, EMB3103, EMB976, OTP43, PPR40

Further genes annotated to more specific terms (254):
ABH1 AT1G01350 AT1G01940 AT1G02330 AT1G03140 AT1G03910 AT1G06960 AT1G07170 AT1G09230 AT1G10320 AT1G10580 AT1G12300 AT1G13030 AT1G13190 AT1G13350 AT1G14650 AT1G15470 AT1G17130 AT1G20580 AT1G20920 AT1G25682 AT1G25988 AT1G28060 AT1G28180 AT1G31870
AT1G49590 AT1G51380 AT1G52730 AT1G54380 AT1G54385 AT1G54590 AT1G62910 AT1G66500 AT1G66510 AT1G70400 AT1G80060 AT1G80930 AT2G04435 AT2G05720 AT2G14285 AT2G17530 AT2G18740 AT2G27790 AT2G28050 AT2G29430 AT2G30000 AT2G31150 AT2G32050 AT2G32600 AT2G33435
AT2G33730 AT2G36130 AT2G36480 AT2G40650 AT2G42330 AT2G42510 AT2G43370 AT2G43770 AT2G44200 AT2G47640 AT3G03970 AT3G05760 AT3G06455 AT3G07590 AT3G07790 AT3G07860 AT3G09100 AT3G09620 AT3G10845 AT3G11500 AT3G13210 AT3G14700 AT3G15610 AT3G16650 AT3G18790
AT3G20650 AT3G23325 AT3G24730 AT3G25840 AT3G26020 AT3G26560 AT3G43250 AT3G44785 AT3G44850 AT3G45180 AT3G45950 AT3G46020 AT3G47120 AT3G48120 AT3G48835 AT3G48840 AT3G51110 AT3G52210 AT3G53640 AT3G55930 AT3G56790 AT3G61360 AT3G62840 AT4G01000 AT4G01023
AT4G02840 AT4G03120 AT4G07135 AT4G08580 AT4G11970 AT4G12600 AT4G14342 AT4G15640 AT4G21110 AT4G21660 AT4G22380 AT4G25020 AT4G30330 AT4G33370 AT4G34140 AT4G35500 AT4G36980 AT4G38780 AT5G01290 AT5G04050 AT5G06420 AT5G08720 AT5G09065 AT5G09210 AT5G13310
AT5G13970 AT5G17440 AT5G17900 AT5G19350 AT5G20160 AT5G25230 AT5G25340 AT5G27300 AT5G27860 AT5G28210 AT5G28740 AT5G39920 AT5G41770 AT5G43620 AT5G44500 AT5G45990 AT5G51280 AT5G51300 AT5G51410 AT5G55670 AT5G56900 AT5G58020 AT5G59860 AT5G60940 AT5G62290
AT5G63370 AT5G64270 AT5G65180 ATO ATSRL1 ATU2AF35A CBP20 CCR1 CDC5 CLPS5 CPSF100 CPSF30 CPSF73-I CRR2 CSTF64 CSTF77 DDL DOT2 DRT111 EIF4A-III ELF9 emb1220 emb1644 EMB2279 emb2444
EMB2654 EMB2765 EMB2769 EMB2770 EMB2794 EMB2816 EMB3011 ESP1 FIO1 FY GR-RBP2 GRP7 ILP1 LIS LSM3A LSM3B LSM6A LSM6B LSM8 MAC3A MAC3B MEE40 MEE5 MOS2 MTSSB
PAC PRL1 PRP39-2 PRP40A PRP40B RHON1 RIK RNEE/G RS2Z32 RS2Z33 RS31 RS40 RS41 RSZ21 RSZ22 RUXF SAC3A SAD1 SAP130a SAP130b SC35 SCL28 SCL30 SCL30A SCL33
SIC SKIP smB SmD3 SMP1 SMP2 SMU1 SMU2 SNRNP-G SR45 SR45a SRPK4 STIPL1 SUS2 U1-70K U11/U12-31K U1A U2.17 U2.4 U2.6 U2A' U2AF35B U2B'' U5.10 U6-29
U6acat UBL5 UNE6 YLS8

GO term: mRNA processing
Any process involved in the conversion of a primary mRNA transcript into one or more mature mRNA(s) prior to translation into polypeptide.
Identifier: GO:0006397
Parent terms: is a RNA processing; is a mRNA metabolic process
Child terms with annotated genes: mRNA splicing, via spliceosome (238); 7-methylguanosine mRNA capping (5); chloroplast mRNA processing (13); mRNA 3'-end processing (20); polycistronic mRNA processing (2); mitochondrial mRNA processing (12)
